SP8 (Sp8 transcription factor)
Homo sapiens, ChEA3 tissue library, all tissues

Content: genes co-expressed with the factor in samples of this tissue

Co-expressed genes (300):
DLK1, SOX21, FZD3, SALL2, IL17RD, GLI3, RAX, CDH2, TMSB15A, RCOR2, CENPV, GREB1L, SOX2, TLE4, SFRP2, FOXG1, SALL1, ZNF219, DMRTA1, KDM5B, NIPSNAP1, COL2A1, MDK, PRTG, SOX1,
FEZF1, SKIDA1, SOX3, ZNF521, AC007365.4, HSBP1, BTBD17, ACVR2B, IGF2BP2, HNRNPA1, MACROH2A2, SIX3, MAP2K6, CRB2, VANGL2, FZD2, ZIC3, RCN2, EFS, BCL9, PHF6, PTPRS, SDK2, TSPAN18, LRP2,
SMO, TPM1, DRD4, EPHA4, HES5, KLHDC8A, LRRN1, CBX2, FEZF2, ZIC5, RPS15AP38, SMOC1, CHD7, LIN28B, RPS15AP11, PLEKHG4B, MEX3A, ZNF618, PROCA1, ELFN1, BOC, SANBR, MYH10, TRIM45, CSRP2,
GABRQ, DPYSL4, KIAA0408, ST6GALNAC5, TET1, HDAC2, CTNNBIP1, COL4A6, SPRY1, RGMA, PCDH19, H3-3A, CNTNAP2, RPS20P24, SNRPGP14, POT1, FBN3, LIN28A, POU3F3, TTYH1, DIPK1C, DMRT3, NLGN1, HES4, RP11-12A20.4,
CENPH, GOLGA2P2Y, CACNG7, RNF175, ZIC4, MRPS26, EMX1, MYEF2, ADAMTS7, TSPAN6, CSMD3, SLC2A1, ARMCX7P, CTD-2218G20.1, BMPR1A, FAM149B1, FAM171A2, ENAH, ZFHX4, EXTL3, ETV1, PCDHB2, KLHL23, FIGN, ZNF423,
KLRG2, LHX2, AC069154.4, WEE1, IGFBP2, NUAK2, LLGL1, CCDC77, ZNF738, PRDM16, AC093106.6, SIX5, RPS19, OTX2, DPYSL5, RPL17P25, EBAG9P1, GTF2IP1, FGFR1, COL26A1, SOBP, PHIP, RBBP4, ZNF462, RP11-462D18.2,
IGF2BP1, NXN, PAICSP4, AGPAT4, ZNF214, CCNJ, LAMB4, RP11-231E6.3, PNMA8A, TRIM24, YWHAE, CECR2, HIP1, ARID3B, H2BW2, RACK1, ZIC1, GLDC, ADGRL2, MDFI, CNN3, FIGNL2, PLCH1, SMARCC1, MAGEF1,
TEAD2, RPS27P25, ANOS1, MAGED4B, SLIT2, SALL3, FGFBP3, GLI2, RPL36AP39, FRZB, WASF3, ZNF43, TCAF1, MARCKSL1, TPBG, SPATA6, PANK1, SCUBE1, CCNG1, NINL, CCDC160, UPF3B, TRA2B, ZIC2, CCNB1IP1,
SHROOM3, FZD7, RPL13, CA14, NLGN3, CPT1C, CBX5, RPL38P3, BGLAP, SFRP1, CTB-50L17.2, LRIG1, BEGAIN, JAM3, ILDR2, PGAP1, ABHD17B, MEIS3, TENM3, CDH20, IGF2BP3, L3MBTL3, PLEKHA8, MTRNR2L12, PFN2,
ARVCF, KIAA1958, RBFOX2, PHF21B, TM6SF2, NAP1L1, TUBB, AF277315.13, HACD3, TSPAN11, CELSR2, LUC7L, WASF1, SEMA6A, GAS1, ANKRD26, CDON, HSF2, ZNF579, RPS15A, AFDN, GULP1, NLRP7, RP11-384C12.1, KRT18P13,
MEGF10, RPGRIP1L, RP11-377K22.2, CNOT6, NELL2, NSUN7, RPS15AP27, TMEM221, ZFTA, ZEB1, ZNF714, NREP, RP11-157D18.2, RPAIN, RPL17P20, NOX1, HMGCR, KCNT2, CTA-276O3.4, TMEM169, NKAIN4, MSANTD3-TMEFF1, RP11-328L11.1, TCEAL7, PSIP1,
PRDX2, USP49, SMARCA4, FNBP1L, RPL13P, HNRNPH3, FLRT3, NPIPA3, EFNA5, FZD8, CYTH2, MAGEL2, TIA1, BBC3, RPSAP55, TENT5B, QSER1, RPSA, MED19, DLL1, RPL36AP43, PCDHB15, SALL4, RP11-107F6.4, PTPRG
